# microtubule-based movement

Organism: Saccharomyces cerevisiae S288C
Source: Gene Ontology annotations
Aspect: biological process
Evidence codes: IBA biological aspect of ancestor; IDA direct assay; IEA electronic annotation

A microtubule-based process that results in the movement of organelles, other microtubules, or other cellular components. Examples include motor-driven movement along microtubules and movement driven by polymerization or depolymerization of microtubules.

Genes annotated directly (3):
- DYN1 (dynein heavy chain): involved in, IEA; IBA
- KIP2 (Kip2p): involved in, IDA PMID:31490122; IEA; IBA
- SMY1 (Smy1p): involved in, IEA; IBA

Genes annotated directly: involved in, IEA (4):
- CIN8 (kinesin motor protein CIN8)
- KAR3 (Kar3p)
- KIP1 (Kip1p)
- KIP3 (tubulin-dependent ATPase KIP3)

Further genes annotated to more specific terms (32):
NUM1, MPS3, DYN2, TUB1, BIM1, DAD3, ARP10, DAD1, DUO1, GPA1, JNM1, ASK1, PAC1, ARP1, KAR9, YHC3, LDB18, LDM1, NDL1, SPC34, STU2, TUB3, HSK3, CIK1, BIK1,
PAC11, DAM1, DAD4, DAD2, NIP100, DYN3, SPC19

Identifier: GO:0007018
Parent terms: is a microtubule-based process
Child terms with annotated genes: transport along microtubule (35); microtubule sliding (1); chromosome movement towards spindle pole (1); microtubule polymerization based movement (2); microtubule plus-end directed mitotic chromosome migration (2)
